Organism: Mus musculus
Source: Gene Ontology annotations
Aspect: biological process
Evidence codes: IEA electronic annotation; IGI genetic interaction; IMP mutant phenotype; ISO sequence orthology

Genes annotated directly (5):
- Gpihbp1 (GPI-anchored HDL-binding protein 1): involved in, IMP PMID:17403372
- Lipc (lipase C, hepatic type): involved in, ISO
- Lrat (lecithin-retinol acyltransferase (phosphatidylcholine-retinol-O-acyltransferase)): acts upstream of or within, IGI with Stra6 PMID:23105095; IGI with Stra6l PMID:23105095
- Lrp1 (low density lipoprotein receptor-related protein 1): involved in, IMP PMID:19718435
- Pla2g7 (phospholipase A2, group VII (platelet-activating factor acetylhydrolase, plasma)): involved in, IEA; ISO

Further genes annotated to more specific terms (98):
- Ptch1 (patched 1)
- Abca8b (ATP-binding cassette, sub-family A member 8b)
- Fabp3 (fatty acid binding protein 3, muscle and heart)
- Runx1 (runt related transcription factor 1)
- Map2k6 (mitogen-activated protein kinase kinase 6)
- Il1b (interleukin 1 beta)
- Tnfrsf11a (tumor necrosis factor receptor superfamily, member 11a, NFKB activator)
- Erfe (erythroferrone)
- Atp8a2 (ATPase, aminophospholipid transporter-like, class I, type 8A, member 2)
- Sirt1 (sirtuin 1)
- Il1a (interleukin 1 alpha)
- Atp8a1 (ATPase phospholipid transporting 8A1)
- Bmp6 (bone morphogenetic protein 6)
- Oxt (oxytocin)
- Nfkb1 (nuclear factor of kappa light polypeptide gene enhancer in B cells 1, p105)
- Abca3 (ATP-binding cassette, sub-family A member 3)
- Pitpnm2 (phosphatidylinositol transfer protein, membrane-associated 2)
- Pla2r1 (phospholipase A2 receptor 1)
- Mpo (myeloperoxidase)
- Mfn2 (mitofusin 2)
- Tac1 (tachykinin 1)
- Edn1 (endothelin 1)
- Ces1g (carboxylesterase 1G)
- Eepd1 (endonuclease/exonuclease/phosphatase family domain containing 1)
- Acsl1 (acyl-CoA synthetase long-chain family member 1)
- Adipoq (adiponectin, C1Q and collagen domain containing)
- Trem2 (triggering receptor expressed on myeloid cells 2)
- Abca7 (ATP-binding cassette, sub-family A member 7)
- Ghrl (ghrelin)
- Ces1f (carboxylesterase 1F)
- Abca8a (ATP-binding cassette, sub-family A member 8a)
- Ces1a (carboxylesterase 1A)
- Cyp4f15 (cytochrome P450, family 4, subfamily f, polypeptide 15)
- Dennd5b (DENN domain containing 5B)
- Fasl (Fas ligand)
- Nkx3-1 (NK3 homeobox 1)
- Prelid1 (PRELI domain containing 1)
- Galr1 (galanin receptor 1)
- Cyp2j5 (cytochrome P450, family 2, subfamily j, polypeptide 5)
- Abca5 (ATP-binding cassette, sub-family A member 5)
- Pla2g10 (phospholipase A2, group X)
- Commd1 (COMM domain containing 1)
- Prap1 (proline-rich acidic protein 1)
- Apoa1 (apolipoprotein A-I)
- Myb (Myb proto-oncogene, transcription factor)
- C1qtnf1 (C1q and tumor necrosis factor related protein 1)
- Anxa2 (annexin A2)
- Abcg1 (ATP binding cassette subfamily G member 1)
- Acsl6 (acyl-CoA synthetase long-chain family member 6)
- Tmf1 (TATA element modulatory factor 1)
- Triap1 (TP53 regulated inhibitor of apoptosis 1)
- Apoe (apolipoprotein E)
- Cyp19a1 (cytochrome P450, family 19, subfamily a, polypeptide 1)
- Cav1 (caveolin 1, caveolae protein)
- Retn (resistin)
- Abca1 (ATP-binding cassette, sub-family A member 1)
- Washc1 (WASH complex subunit 1)
- Pltp (phospholipid transfer protein)
- Ecrg4 (ECRG4 augurin precursor)
- P2rx7 (purinergic receptor P2X, ligand-gated ion channel, 7)
- Gps2 (G protein pathway suppressor 2)
- Ntsr1 (neurotensin receptor 1)
- Tnfsf11 (tumor necrosis factor (ligand) superfamily, member 11)
- Scp2 (sterol carrier protein 2, liver)
- Spp1 (secreted phosphoprotein 1)
- Gal (galanin and GMAP prepropeptide)
- Lpcat3 (lysophosphatidylcholine acyltransferase 3)
- Pla2g6 (phospholipase A2, group VI)
- Nucb2 (nucleobindin 2)
- Dbi (diazepam binding inhibitor)
- Dab2 (disabled 2, mitogen-responsive phosphoprotein)
- Abcb4 (ATP-binding cassette, sub-family B member 4)
- Sstr4 (somatostatin receptor 4)
- Nr1h2 (nuclear receptor subfamily 1, group H, member 2)
- Mapk9 (mitogen-activated protein kinase 9)
- Crh (corticotropin releasing hormone)
- Pparg (peroxisome proliferator activated receptor gamma)
- Ces1e (carboxylesterase 1E)
- Pla2g4a (phospholipase A2, group IVA (cytosolic, calcium-dependent))
- Abcg4 (ATP binding cassette subfamily G member 4)
- Ptges (prostaglandin E synthase)
- Nmb (neuromedin B)
- Mif (macrophage migration inhibitory factor (glycosylation-inhibiting factor))
- Avpr1b (arginine vasopressin receptor 1B)
- Lipg (lipase G, endothelial type)
- Xrcc4 (X-ray repair complementing 4)
- Acsl5 (acyl-CoA synthetase long-chain family member 5)
- Nr1h3 (nuclear receptor subfamily 1, group H, member 3)
- Abca13 (ATP-binding cassette, sub-family A member 13)
- Abca12 (ATP-binding cassette, sub-family A member 12)
- Pon1 (paraoxonase 1)
- P2ry2 (purinergic receptor P2Y, G-protein coupled 2)
- Pla2g3 (phospholipase A2, group III)
- Cdc50a (cell division cycle 50 P4-ATPase accessory subunit A)
- Hrh3 (histamine receptor H3)
- Ldlrap1 (low density lipoprotein receptor adaptor protein 1)
- Lpl (lipoprotein lipase)
- Zdhhc8 (zinc finger, DHHC domain containing 8)

GO term: positive regulation of lipid transport
Any process that activates or increases the frequency, rate or extent of the directed movement of lipids into, out of or within a cell, or between cells, by means of some agent such as a transporter or pore.
Identifier: GO:0032370
Synonyms: up regulation of lipid transport; up-regulation of lipid transport; upregulation of lipid transport
Parent terms: is a regulation of lipid transport; is a positive regulation of transport; is a positive regulation of lipid localization
Regulates: positively regulates lipid transport
Child terms with annotated genes: positive regulation of sterol transport (39); positive regulation of intracellular lipid transport (4); positive regulation of acylglycerol transport (4); positive regulation of lipid transport across blood-brain barrier (1); positive regulation of fatty acid transport (27); positive regulation of steroid hormone secretion (16); positive regulation of testosterone secretion (4); positive regulation of phospholipid transport (15)
